Cell type: amnion epithelial cell, placenta
Species: Homo sapiens
Database: Human Reference Atlas ASCT+B tables
Located in: amniotic ectoderm
Organ: placenta
References: https://doi.org/10.1016/j.jim.2003.03.001; https://doi.org/10.1053/plac.2000.0559; https://doi.org/10.1095/biolreprod.106.055244; https://doi.org/10.1016/j.jri.2009.02.007; https://doi.org/10.1371/journal.pone.0146082

Gene markers (3):
- KRT7 (keratin 7)
- POU5F1 (POU class 5 homeobox 1)
- SOX2 (SRY-box transcription factor 2)
